Organism: Rattus norvegicus
Source: Rat Genome Database, Mammalian Phenotype annotations

Genes whose perturbation gives this phenotype (1):
- Faah (fatty acid amide hydrolase): PMID:29071769

Further genes annotated to more specific terms (13):
- Adcy3 (adenylate cyclase 3)
- Ar (androgen receptor)
- Bdnf (brain-derived neurotrophic factor)
- Cplx1 (complexin 1)
- Crhr1 (corticotropin releasing hormone receptor 1)
- Dmd (dystrophin)
- Dpp4 (dipeptidylpeptidase 4)
- Fgf2 (fibroblast growth factor 2)
- Fmr1 (fragile X messenger ribonucleoprotein 1)
- Nlgn3 (neuroligin 3)
- Oprl1 (opioid related nociceptin receptor 1)
- Shank2 (SH3 and multiple ankyrin repeat domains 2)
- Slc6a4 (solute carrier family 6 member 4)

Phenotype: abnormal anxiety-related response
altered emotional response related to anticipation of a non-specific threat
Identifier: MP:0001362
Synonyms: abnormal anxiety response; altered anxiety response
Parent terms: is a abnormal fear/anxiety-related behavior
Child terms with annotated genes: increased anxiety-related response (11); decreased anxiety-related response (4)
